GO term: voltage-gated potassium channel activity
Species: Homo sapiens
Database: Gene Ontology annotations
Description: Enables the transmembrane transfer of a potassium ion by a voltage-gated channel. A voltage-gated channel is a channel whose open state is dependent on the voltage across the membrane in which it is embedded.
Identifier: GO:0005249
Synonyms: voltage gated potassium channel activity; voltage-dependent potassium channel activity; voltage-gated potassium ion channel activity; voltage-sensitive potassium channel
Parent terms: is a potassium channel activity; is a voltage-gated monoatomic cation channel activity
Child terms with annotated genes: inward rectifier potassium channel activity (28); delayed rectifier potassium channel activity (25); open rectifier potassium channel activity (1); outward rectifier potassium channel activity (24); voltage-gated potassium channel activity involved in cardiac muscle cell action potential repolarization (14); voltage-gated potassium channel activity involved in SA node cell action potential depolarization (1)
Aspect: molecular function
Evidence codes: IBA biological aspect of ancestor; IDA direct assay; IEA electronic annotation; IMP mutant phenotype; ISS sequence or structural similarity; NAS non-traceable author statement; TAS traceable author statement

Genes annotated directly (36):
- HCN3 (hyperpolarization activated cyclic nucleotide gated potassium channel 3): enables, IDA PMID:16043489; IMP PMID:22748890; IEA; IBA
- KCNQ1 (potassium voltage-gated channel subfamily Q member 1): contributes to, IDA PMID:12324418; IDA PMID:16002409 | enables, IDA PMID:17289006; IDA PMID:24595108; IDA PMID:24855057; IDA PMID:8900283; 2 more
- KCNE1 (potassium voltage-gated channel subfamily E regulatory subunit 1): contributes to, IDA PMID:17289006
- KCNH8 (potassium voltage-gated channel subfamily H member 8): enables, IEA; IBA
- LRRC55 (leucine rich repeat containing 55): enables, IDA PMID:22547800; IBA
- PKD2 (polycystin 2, transient receptor potential cation channel): enables, IMP PMID:27071085; IEA
- TMEM43 (transmembrane protein 43): enables, IDA (part of potassium ion transport)
- KCNC4 (potassium voltage-gated channel subfamily C member 4): enables, TAS PMID:1920536; IDA PMID:7993631; IDA PMID:9649584; IEA
- KCNQ3 (potassium voltage-gated channel subfamily Q member 3): enables, IDA PMID:11159685; IDA PMID:27564677; IDA PMID:28793216; IEA; 1 more
- HCN1 (hyperpolarization activated cyclic nucleotide gated potassium channel 1): enables, IMP PMID:22748890; IEA; ISS; IBA
- KCNH3 (potassium voltage-gated channel subfamily H member 3): enables, TAS PMID:10455180; IEA; IBA
- KCNA10 (potassium voltage-gated channel subfamily A member 10): enables, IDA PMID:10836990; IEA
- KCNJ11 (potassium inwardly rectifying channel subfamily J member 11): enables, IDA PMID:19805355; IEA
- KCNH2 (potassium voltage-gated channel subfamily H member 2): enables, IDA PMID:11953308; IDA PMID:21063088; IDA PMID:28280240; IEA
- LRRC26 (leucine rich repeat containing 26): enables, IDA PMID:22547800; IBA
- KCNQ2 (potassium voltage-gated channel subfamily Q member 2): enables, IDA PMID:27564677; IDA PMID:28793216; IDA PMID:9836639; IEA; 1 more
- LRRC52 (leucine rich repeat containing 52): enables, IDA PMID:22547800; IBA
- KCNA6 (potassium voltage-gated channel subfamily A member 6): enables, IDA PMID:14575698; TAS PMID:2347305; IMP PMID:36318112; IEA
- KCNB1 (potassium voltage-gated channel subfamily B member 1): enables, IMP PMID:39469306; IEA
- KCNQ5 (potassium voltage-gated channel subfamily Q member 5): enables, IDA PMID:10787416; IDA PMID:11159685; IDA PMID:24855057; IMP PMID:28669405; 2 more
- KCND2 (potassium voltage-gated channel subfamily D member 2): enables, NAS PMID:11102480; IDA PMID:24811166; IEA; ISS
- KCNA3 (potassium voltage-gated channel subfamily A member 3): enables, IDA PMID:1547020; IDA PMID:8774427; IEA
- KCNA5 (potassium voltage-gated channel subfamily A member 5): enables, IDA PMID:11524461; IMP PMID:17267549; IDA (part of potassium ion transmembrane transport; part of atrial cardiac muscle cell action potential) PMID:18281375; IMP PMID:20018952; 3 more
- KCNQ4 (potassium voltage-gated channel subfamily Q member 4): enables, IDA PMID:11245603; IDA PMID:34767770; IEA; IBA
- KCNC2 (potassium voltage-gated channel subfamily C member 2): enables, IDA PMID:15709110; IDA PMID:32392612; IDA PMID:36090251; IEA; 1 more
- KCNH5 (potassium voltage-gated channel subfamily H member 5): enables, IMP PMID:24133262; IEA; IBA
- KCNC1 (potassium voltage-gated channel subfamily C member 1): enables, IDA PMID:25401298; TAS PMID:8449507; IEA
- KCNA2 (potassium voltage-gated channel subfamily A member 2): enables, IDA PMID:11211111; IMP PMID:19912772; IDA PMID:20220134; TAS PMID:2251283; 6 more
- KCNMA1 (potassium calcium-activated channel subfamily M alpha 1): enables, IDA PMID:11880513; IDA PMID:12388065; IMP PMID:29330545; IMP PMID:31152168; 3 more
- HCN2 (hyperpolarization activated cyclic nucleotide gated potassium and sodium channel 2): enables, IDA PMID:10228147; IMP PMID:22748890; IEA; IBA
- KCNA1 (potassium voltage-gated channel subfamily A member 1): enables, IMP PMID:10585425; IDA PMID:19912772; IEA
- LRRC38 (leucine rich repeat containing 38): enables, IBA
- KCNA4 (potassium voltage-gated channel subfamily A member 4): enables, IMP PMID:19912772; TAS PMID:2001794; IMP PMID:27582084; IDA PMID:8495559; 1 more
- KCNH4 (potassium voltage-gated channel subfamily H member 4): enables, TAS PMID:10455180; IEA; IBA
- KCNC3 (potassium voltage-gated channel subfamily C member 3): enables, IMP PMID:19953606; IDA PMID:21479265; IMP PMID:21479265; IMP PMID:23734863; 3 more
- HCN4 (hyperpolarization activated cyclic nucleotide gated potassium channel 4): enables, IDA PMID:16407510; IMP PMID:22748890; IEA; IBA

Genes annotated directly: enables, IEA (29):
- KCND3 (potassium voltage-gated channel subfamily D member 3)
- KCNS3 (potassium voltage-gated channel modifier subfamily S member 3)
- KCNAB3 (potassium voltage-gated channel subfamily A regulatory beta subunit 3)
- KCNS1 (potassium voltage-gated channel modifier subfamily S member 1)
- KCNB2 (potassium voltage-gated channel subfamily B member 2)
- KCNG2 (potassium voltage-gated channel modifier subfamily G member 2)
- KCNJ8 (potassium inwardly rectifying channel subfamily J member 8)
- KCNV2 (potassium voltage-gated channel modifier subfamily V member 2)
- KCNK5 (potassium two pore domain channel subfamily K member 5)
- KCNE3 (potassium voltage-gated channel subfamily E regulatory subunit 3)
- KCNA7 (potassium voltage-gated channel subfamily A member 7)
- KCNG3 (potassium voltage-gated channel modifier subfamily G member 3)
- KCNS2 (potassium voltage-gated channel modifier subfamily S member 2)
- KCNG4 (potassium voltage-gated channel modifier subfamily G member 4)
- KCNK9 (potassium two pore domain channel subfamily K member 9)
- KCNE5 (potassium voltage-gated channel subfamily E regulatory subunit 5)
- KCNH1 (potassium voltage-gated channel subfamily H member 1)
- KCNV1 (potassium voltage-gated channel modifier subfamily V member 1)
- KCNE4 (potassium voltage-gated channel subfamily E regulatory subunit 4)
- KCNE2 (potassium voltage-gated channel subfamily E regulatory subunit 2)
- KCNH6 (potassium voltage-gated channel subfamily H member 6)
- KCNH7 (potassium voltage-gated channel subfamily H member 7)
- SNAP25 (synaptosome associated protein 25)
- KCNG1 (potassium voltage-gated channel modifier subfamily G member 1)
- KCNJ13 (potassium inwardly rectifying channel subfamily J member 13)
- KCNF1 (potassium voltage-gated channel modifier subfamily F member 1)
- KCNAB1 (potassium voltage-gated channel subfamily A regulatory beta subunit 1)
- KCNAB2 (potassium voltage-gated channel subfamily A regulatory beta subunit 2)
- KCND1 (potassium voltage-gated channel subfamily D member 1)

Shown not to apply (3):
- KCNE1 : enables, IDA PMID:9230439
- KCNA3 : enables, IDA PMID:8774427
- KCNK1 (potassium two pore domain channel subfamily K member 1)

Complexes and other annotated entities (1):
- Kv7.1 channel complex: enables, IDA PMID:16556866

Further genes annotated to more specific terms (34):
KCNJ16, KCNJ2, KCNK17, KCNK1, KCNK2, KCNK4, KCNIP2, KCNJ12, ABCC9, KCNJ4, KCNN1, KCNJ14, KCNJ3, KCNJ10, KCNN3, KCNJ15, KCNJ5, KCNK6, KCNN2, KCNT2, KCNT1, KCNJ6, KCNJ9, KCNK7, KCNK10,
KCNJ18, SCN2B, KCNK12, KCNK16, KCNJ1, KCNK18, ABCC8, KCNK3, KCNK13
